Organism: Bos taurus
Source: Gene Ontology annotations
Aspect: molecular function
Evidence codes: IBA biological aspect of ancestor; IEA electronic annotation; ISS sequence or structural similarity

Genes annotated directly (5):
- CLDN6 (claudin 6): enables, IBA; IEA
- CLDN1 (claudin 1): enables, IBA; IEA
- ACE2 (angiotensin converting enzyme 2): enables, ISS
- HYAL2 (hyaluronidase 2): enables, ISS
- CLEC5A (C-type lectin domain containing 5A): enables, IBA; IEA

Genes annotated directly: enables, IEA (15):
- LRP1
- CD4 (CD4 molecule)
- GPR15
- CLEC4G (C-type lectin domain family 4 member G)
- XPR1
- TYRO3 (TYRO3 protein tyrosine kinase)
- ILF3 (interleukin enhancer binding factor 3)
- MYH9 (myosin heavy chain 9)
- VLDLR
- SLC20A2 (solute carrier family 20 member 2)
- SLC7A1 (solute carrier family 7 member 1)
- CLDN9 (claudin 9)
- DAG1 (dystroglycan 1)
- NECTIN1 (nectin cell adhesion molecule 1)
- LRP4

Shown not to apply (1):
- HYAL1 (hyaluronidase 1): enables, ISS in interaction with taxon 11746

GO term: virus receptor activity
Combining with a virus component and mediating entry of the virus into the cell.
Identifier: GO:0001618
Synonyms: viral receptor activity
Parent terms: is a exogenous protein binding
